# lipoid congenital adrenal hyperplasia pathway

Organism: Rattus norvegicus
Source: Rat Genome Database Pathway Ontology annotations
Evidence codes: ISO sequence orthology

Lipoid congenital adrenal hyperplasia, the most severe disorder of steroid hormone biosynthesis, is caused by a defect in the conversion of cholesterol to pregnenolone, the first step in adrenal and gonadal steroidogenesis. All affected individuals are phenotypic females with a severe salt-losing syndrome that is fatal if not treated in early infancy.

Genes annotated directly: ISO from SMPDB (11):
Hsd3b1, Hsd11b1, Cyp11b3, Hsd11b2, Cyp11a1, Cyp21a1, Akr1c1, Cyp11b2, Hsd3b2, Cyp17a1, Akr1d1

Identifier: PW:0001479
Synonyms: adrenal hyperplasia 1 pathway; CLAH pathway; congenital adrenal hyperplasia pathway; congenital lipoid adrenal hyperplasia pathway; lipoid CAH pathway; lipoid congenital adrenal hyperplasia disease pathway
Parent terms: is a congenital adrenal hyperplasia pathway
